Organism: Gallus gallus
Source: Gene Ontology annotations
Aspect: molecular function
Evidence codes: IBA biological aspect of ancestor; IEA electronic annotation; ISS sequence or structural similarity

Genes annotated directly (5):
- MPND (MPN domain containing): enables, IBA
- MYSM1 (Myb like, SWIRM and MPN domains 1): enables, IEA; ISS
- STAMBP (STAM binding protein): enables, IEA
- STAMBPL1 (STAM binding protein like 1): enables, IEA
- EIF3H (eukaryotic translation initiation factor 3 subunit H): enables, IBA

Genes annotated directly: enables, IBA; IEA (4):
BRCC3 COPS5 EIF3F PSMD14

GO term: metal-dependent deubiquitinase activity
An metal-dependent isopeptidase activity that cleaves ubiquitin from a target protein to which it is conjugated.
Identifier: GO:0140492
Synonyms: metal-dependent ubiquitin-like hydrolase activity; metal-dependent ubiquitinyl-like hydrolase activity
Parent terms: is a metallopeptidase activity; is a deubiquitinase activity
